negative regulation of ERAD pathway
Bos taurus, Gene Ontology annotations

Any process that stops, prevents or reduces the frequency, rate or extent of ERAD pathway.

Identifier: GO:1904293
Synonyms: down regulation of endoplasmic reticulum-associated degradation; down regulation of ERAD pathway; down-regulation of endoplasmic reticulum-associated degradation; down-regulation of ERAD pathway; downregulation of endoplasmic reticulum-associated degradation; downregulation of ERAD pathway
Parent terms: is a negative regulation of proteasomal protein catabolic process; is a negative regulation of response to endoplasmic reticulum stress; is a regulation of ERAD pathway
Regulates: negatively regulates ERAD pathway
Aspect: biological process
Evidence codes: IBA biological aspect of ancestor; IEA electronic annotation; ISS sequence or structural similarity

Genes annotated directly (3):
- UBXN1 (UBX domain protein 1): involved in, IEA
- SGTA (small glutamine rich tetratricopeptide repeat co-chaperone alpha): involved in, ISS
- USP25 (ubiquitin specific peptidase 25): involved in, IEA

Genes annotated directly: involved in, IBA (4):
UBXN2A, USP14, A0A3Q1LVG5, SVIP
